Organism: Gallus gallus
Source: Gene Ontology annotations
Aspect: biological process
Evidence codes: IEA electronic annotation

Genes annotated directly: involved in, IEA (4):
TNKS2 ERCC4 SLX4 TNKS

Further genes annotated to more specific terms (12):
- ACD (adrenocortical dysplasia homolog)
- DCP2 (decapping mRNA 2)
- EXOSC10 (exosome component 10)
- GN3L (G protein nucleolar 3 like)
- HNRNPU (heterogeneous nuclear ribonucleoprotein U)
- NAT10 (N-acetyltransferase 10)
- PIF1 (PIF1 5'-to-3' DNA helicase)
- PINX1 (PIN2 (TERF1) interacting telomerase inhibitor 1)
- POT1 (protection of telomeres 1)
- STN1 (STN1, CST complex subunit)
- TEN1 (TEN1 CST complex subunit)
- TERF1 (telomeric repeat binding factor 1)

GO term: negative regulation of telomere maintenance via telomere lengthening
Any process that stops, prevents or reduces the frequency, rate or extent of telomere maintenance via telomere lengthening.
Identifier: GO:1904357
Synonyms: down regulation of telomere maintenance via telomere lengthening; down-regulation of telomere maintenance via telomere lengthening; downregulation of telomere maintenance via telomere lengthening
Parent terms: is a negative regulation of telomere maintenance; is a regulation of telomere maintenance via telomere lengthening
Regulates: negatively regulates telomere maintenance via telomere lengthening
Child terms with annotated genes: negative regulation of telomere maintenance via telomerase (12)
